Compound: WAY-229410
Species: Homo sapiens
Database: Probes & Drugs

Targets (5):
- RAD51 (RAD51 recombinase): biochemical pActivity 4.15
- NPSR1 (neuropeptide S receptor 1): biochemical pActivity 4.6
- TGR: biochemical pActivity 4.4
- FFP: biochemical pActivity 4.62
- DNAB: biochemical pActivity 4.8
